# MP_ABNORMAL_SEBACEOUS_LIPID_SECRETION

Organism: Mus musculus
Source: MSigDB 2026.2.Mm, Mammalian Phenotype Ontology

abnormal function of the sebaceous gland resulting in changes to the lipid profile secreted onto the hair and skin

Members (10):
- Acer1 (alkaline ceramidase 1)
- Cers4 (ceramide synthase 4)
- Cidea (cell death-inducing DNA fragmentation factor, alpha subunit-like effector A)
- Elovl3 (ELOVL fatty acid elongase 3)
- Fa2h (fatty acid 2-hydroxylase)
- Gk5 (glycerol kinase 5)
- Krt10 (keratin 10)
- Mc5r (melanocortin 5 receptor)
- Mpzl3 (myelin protein zero-like 3)
- Scd1 (stearoyl-Coenzyme A desaturase 1)

Exact source: MP:0002992
